Disease: Leukoencephalopathies
Species: Homo sapiens
Database: Rat Genome Database disease ontology annotations
Description: Any of various diseases affecting the white matter of the central nervous system.
Identifier: DOID:9002704
Synonyms: CACH syndrome; CACH VWM syndrome; Childhood Ataxia with Diffuse Central Nervous System Hypomyelination; Hypomyelination of the central nervous system; Leukoencephalopathy; Myelinosis Centralis Diffusa
Parent terms: is a brain disease
Child terms with annotated genes: spastic ataxia 3 (2); leukoencephalopathy with vanishing white matter (8); autosomal recessive cerebral arteriopathy with subcortical infarcts and leukoencephalopathy 1 (1); autosomal recessive cerebral arteriopathy with subcortical infarcts and leukoencephalopathy 2 (1); progressive leukoencephalopathy with ovarian failure (1); intellectual disability and myopathy syndrome (1); episodic mitochondrial myopathy with optic atrophy and reversible leukoencephalopathy (1); neurodevelopmental disorder with ataxic gait, absent speech, and decreased cortical white matter (1); adult-onset leukoencephalopathy with axonal spheroids and pigmented glia (2); RNASET2-deficient cystic leukoencephalopathy (1); inclusion body myopathy and brain white matter abnormalities (1); brain small vessel disease 1 (2); combined oxidative phosphorylation deficiency 12 (1); progressive multifocal leukoencephalopathy (1); vascular dementia (68); X-linked Spondyloepimetaphyseal Dysplasia with Hypomyelinating Leukodystrophy (1); LEUKOENCEPHALOPATHY, PROGRESSIVE, INFANTILE-ONSET, WITH OR WITHOUT DEAFNESS (1); Acute Reversible Leukoencephalopathy with Increased Urinary Alpha-ketoglutarate (1); Posterior Leukoencephalopathy Syndrome (1); Oculopharyngeal Myopathy with Leukoencephalopathy 1 (1); Pontine Microangiopathy and Leukoencephalopathy, Autosomal Dominant (2); Cerebroretinal Microangiopathy with Calcifications and Cysts (3); LEUKOENCEPHALOPATHY, DEVELOPMENTAL DELAY, AND EPISODIC NEUROLOGIC REGRESSION SYNDROME (1); Labrune Syndrome (1); Leukoencephalopathy with Dystonia and Motor Neuropathy (1); DEAFNESS, CONGENITAL, AND ADULT-ONSET PROGRESSIVE LEUKOENCEPHALOPATHY (1); Neurodevelopmental Disorder with Progressive Spasticity and Brain White Matter Abnormalities (2); Ribose 5-Phosphate Isomerase Deficiency (1); Hypomyelination with Brainstem and Spinal Cord Involvement and Leg Spasticity (1); Leukoencephalopathy, Motor Delay, Spasticity, and Dysarthria Syndrome (1); Early-Onset Progressive Encephalopathy with Brain Edema and/or Leukoencephalopathy (2); Demyelinating Autoimmune Diseases, CNS (309); Leukoencephalopathy with Brainstem and Spinal Cord Involvement and Lactate Elevation (1); Hereditary Central Nervous System Demyelinating Diseases (55); Hereditary Diffuse Leukoencephalopathy with Spheroids 2 (1); Leukoencephalopathy with Ataxia (1); LEUKOENCEPHALOPATHY, PORPHYRIA-RELATED (1)
Further genes annotated only to more specific terms: 432
Evidence codes: EXP inferred from experiment; IAGP association of genotype and phenotype; ISO sequence orthology

Genes annotated directly (33):
- MANEAL (mannosidase endo-alpha like): IAGP from ClinVar
- TPP1 (tripeptidyl peptidase 1): IAGP from ClinVar PMID:11339651
- EIF2B5 (eukaryotic translation initiation factor 2B subunit epsilon): IAGP from ClinVar PMID:11704758; IAGP from ClinVar PMID:25741868
- FNIP2 (folliculin interacting protein 2): ISO from OMIA PMID:20973788
- SPP1 (secreted phosphoprotein 1): EXP from CTD PMID:11868353
- COL4A1 (collagen type IV alpha 1 chain): EXP from CTD PMID:20385946; IAGP from ClinVar
- TCN2 (transcobalamin 2): EXP from CTD PMID:15753437
- CLCN2 (chloride voltage-gated channel 2): IAGP from ClinVar PMID:23707145; IAGP from ClinVar PMID:25741868
- LAMB1 (laminin subunit beta 1): IAGP from ClinVar PMID:25741868
- SCP2 (sterol carrier protein 2): EXP from CTD PMID:16685654
- SCN8A (sodium voltage-gated channel alpha subunit 8): IAGP from ClinVar PMID:25741868
- TBCK (TBC1 domain containing kinase): IAGP from ClinVar PMID:25741868
- L2HGDH (L-2-hydroxyglutarate dehydrogenase): IAGP from ClinVar PMID:16134148
- RPS6KA3 (ribosomal protein S6 kinase A3): IAGP from ClinVar
- RHOA (ras homolog family member A): EXP from CTD PMID:31570889
- SNF8 (SNF8 subunit of ESCRT-II): IAGP from ClinVar
- MTHFR (methylenetetrahydrofolate reductase): EXP from CTD PMID:15753437; IAGP from ClinVar PMID:25741868
- EIF2B4 (eukaryotic translation initiation factor 2B subunit delta): IAGP from ClinVar PMID:15054402; IAGP from ClinVar PMID:25741868
- CDKN1B (cyclin dependent kinase inhibitor 1B): treatment, ISO PMID:24322053
- EIF2B2 (eukaryotic translation initiation factor 2B subunit beta): IAGP from ClinVar PMID:11704758; IAGP from ClinVar PMID:21484434; IAGP from ClinVar PMID:25741868
- HTRA1 (HtrA serine peptidase 1): IAGP from ClinVar PMID:25741868
- POLR3B (RNA polymerase III subunit B): IAGP from ClinVar PMID:22036172
- MTR (5-methyltetrahydrofolate-homocysteine methyltransferase): EXP from CTD PMID:15753437
- ALDH7A1 (aldehyde dehydrogenase 7 family member A1): IAGP from ClinVar PMID:25741868
- DARS2 (aspartyl-tRNA synthetase 2, mitochondrial): IAGP from ClinVar; IAGP from ClinVar PMID:25741868
- BDNF (brain derived neurotrophic factor): treatment, ISO PMID:24322053
- EIF2AK2 (eukaryotic translation initiation factor 2 alpha kinase 2): IAGP from ClinVar PMID:25741868
- EIF2B1 (eukaryotic translation initiation factor 2B subunit alpha): IAGP from ClinVar PMID:25741868
- CSF1R (colony stimulating factor 1 receptor): EXP from CTD PMID:22197934; IAGP from ClinVar PMID:22197934; IAGP from ClinVar PMID:23038421; 1 more
- AARS1 (alanyl-tRNA synthetase 1): IAGP from ClinVar PMID:25741868
- EIF2B3 (eukaryotic translation initiation factor 2B subunit gamma): IAGP from ClinVar PMID:22312164; IAGP from ClinVar PMID:24028880; IAGP from ClinVar PMID:25741868
- GRIN2B (glutamate ionotropic receptor NMDA type subunit 2B): IAGP from ClinVar PMID:25741868
- DPYD (dihydropyrimidine dehydrogenase): EXP from CTD PMID:11148247
